Organism: Rattus norvegicus
Source: Rat Genome Database disease ontology annotations
Evidence codes: ISO sequence orthology

Genes annotated directly (1):
- Magt1 (magnesium transporter 1): ISO from OMIM; ISO from ClinVar PMID:16199547

Disease: X-linked immunodeficiency with magnesium defect, Epstein-Barr virus infection, and neoplasia
A T cell deficiency that is characterized by CD4 lymphopenia, severe chronic viral infections, and defective T-lymphocyte activation in males and has material basis in X-linked inheritance of mutations in the gene encoding magnesium transporter-1 (MAGT1).
Identifier: DOID:0080319
Synonyms: XMEN
Parent terms: is a lymphoproliferative syndrome; is a X-linked recessive disease; is a disease of cellular proliferation; is a Epstein-Barr virus infectious disease; is a autoimmune disease; is a lymphopenia; is a combined T cell and B cell immunodeficiency
